Organism: Mus musculus
Source: Alliance of Genome Resources disease annotations
Evidence codes: IEA electronic annotation

Associated genes (1):
- Epm2a (epilepsy, progressive myoclonic epilepsy, type 2 gene alpha): implicated via orthology, IEA based on EPM2A (Hsa)

Disease: Lafora disease 1
A Lafora disease that has material basis in homozygous or compound heterozygous mutation in the EPM2A gene on chromosome 6q24.
Identifier: DOID:0070660
Synonyms: EPM2A; EPM2A-related condition; MELF1; myoclonic epilepsy of Lafora 1; progressive myoclonic epilepsy 2A
Parent terms: is a Lafora disease
